sphingomyelin biosynthetic process
Danio rerio, Gene Ontology annotations

The chemical reactions and pathways resulting in the formation of sphingomyelin, N-acyl-4-sphingenyl-1-O-phosphorylcholine.

Identifier: GO:0006686
Synonyms: sphingomyelin anabolism; sphingomyelin biosynthesis; sphingomyelin formation; sphingomyelin synthesis
Parent terms: is a sphingomyelin metabolic process; is a phospholipid biosynthetic process; is a sphingolipid biosynthetic process
Aspect: biological process
Evidence codes: IBA biological aspect of ancestor; IMP mutant phenotype

Genes annotated directly (2):
- kdsr (3-ketodihydrosphingosine reductase): acts upstream of or within, IMP PMID:30718751
- sgms2a (sphingomyelin synthase 2a): involved in, IBA
